# Axial spondylometaphyseal dysplasia

Organism: Homo sapiens
Source: Harmonizome dataset DISEASES Text-mining Gene-Disease Association Evidence Scores 2025
Set type: disease
Association: gene-disease associations from automated text-mining of biomedical literature
Measurement: association by text-mining

Genes (65):
- CFAP410 (cilia and flagella associated protein 410)
- NEK1 (NIMA related kinase 1)
- CEP120 (centrosomal protein 120)
- DYNC2LI1 (dynein cytoplasmic 2 light intermediate chain 1)
- CEP250 (centrosomal protein 250)
- ALS2 (alsin Rho guanine nucleotide exchange factor ALS2)
- GLT8D1 (glycosyltransferase 8 domain containing 1)
- IFT54 (intraflagellar transport 54)
- TUBA4A (tubulin alpha 4a)
- VAPB (VAMP associated protein B and C)
- IFT52 (intraflagellar transport 52)
- KIAA0586 (KIAA0586)
- DYNC2H1 (dynein cytoplasmic 2 heavy chain 1)
- CCNF (cyclin F)
- CACNA2D4 (calcium voltage-gated channel auxiliary subunit alpha2delta 4)
- C19orf53 (chromosome 19 open reading frame 53)
- IFT80 (intraflagellar transport 80)
- LRTM2 (leucine rich repeat transmembrane protein 2)
- CHCHD10 (coiled-coil-helix-coiled-coil-helix domain containing 10)
- WDR35 (WD repeat domain 35)
- IFT81 (intraflagellar transport 81)
- IFT172 (intraflagellar transport 172)
- WDR19 (WD repeat domain 19)
- ANXA11 (annexin A11)
- KIF24 (kinesin family member 24)
- TTC21B (tetratricopeptide repeat domain 21B)
- IFT140 (intraflagellar transport 140)
- RNASE9 (ribonuclease A family member 9 (inactive))
- CCP110 (centriolar coiled-coil protein 110)
- MATR3 (matrin 3)
- SPATA7 (spermatogenesis associated 7)
- PFN1 (profilin 1)
- UNC13A (unc-13 homolog A)
- UNC119 (unc-119 lipid binding chaperone)
- ATXN2 (ataxin 2)
- UBQLN2 (ubiquilin 2)
- NIN (ninein)
- PHYH (phytanoyl-CoA 2-hydroxylase)
- TFPT (TCF3 fusion partner)
- C9orf72 (C9orf72-SMCR8 complex subunit)
- ARL13B (ARF like GTPase 13B)
- KIZ (kizuna centrosomal protein)
- TTLL3 (tubulin tyrosine ligase like 3)
- OPTN (optineurin)
- CNGB3 (cyclic nucleotide gated channel subunit beta 3)
- CEP78 (centrosomal protein 78)
- CNGA3 (cyclic nucleotide gated channel subunit alpha 3)
- EPHA3 (EPH receptor A3)
- EYS (EGF-like photoreceptor maintenance factor)
- TIA1 (TIA1 cytotoxic granule associated RNA binding protein)
- DNAJC30 (DnaJ heat shock protein family (Hsp40) member C30)
- NEK2 (NIMA related kinase 2)
- WDR41 (WD repeat domain 41)
- CEP97 (centrosomal protein 97)
- BBS2 (Bardet-Biedl syndrome 2)
- ATXN1 (ataxin 1)
- TRPV4 (transient receptor potential cation channel subfamily V member 4)
- BBIP1 (BBSome interacting protein 1)
- SCLT1 (sodium channel and clathrin linker 1)
- TONSL (tonsoku like, DNA repair protein)
- PRDM13 (PR/SET domain 13)
- TBK1 (TANK binding kinase 1)
- B9D2 (B9 domain containing 2)
- VCP (valosin containing protein)
- PCARE (photoreceptor cilium actin regulator)
